Organism: Sus scrofa
Source: Gene Ontology annotations
Aspect: biological process
Evidence codes: IEA electronic annotation

Genes annotated directly (1):
- DMTN (dematin actin binding protein): involved in, IEA

GO term: negative regulation of protein targeting to membrane
Any process that decreases the frequency, rate or extent of the process of directing proteins towards a membrane, usually using signals contained within the protein.
Identifier: GO:0090315
Parent terms: is a negative regulation of cellular process; is a regulation of protein targeting to membrane; is a negative regulation of establishment of protein localization
Regulates: negatively regulates protein targeting to membrane
